Organism: Danio rerio
Source: Gene Ontology annotations
Aspect: biological process
Evidence codes: IBA biological aspect of ancestor

Genes annotated directly (1):
- pla2g1b (phospholipase A2, group IB (pancreas)): involved in, IBA

Further genes annotated to more specific terms (4):
- tamm41 (TAM41 mitochondrial translocator assembly and maintenance homolog)
- tafazzin (tafazzin, phospholipid-lysophospholipid transacylase)
- pgs1 (phosphatidylglycerophosphate synthase 1)
- ptpmt1 (protein tyrosine phosphatase mitochondrial 1)

GO term: phosphatidylglycerol metabolic process
The chemical reactions and pathways involving phosphatidylglycerols, any of a class of phospholipids in which the phosphatidyl group is esterified to the hydroxyl group of glycerol. They are important constituents of cell membranes.
Identifier: GO:0046471
Synonyms: phosphatidylglycerol metabolism
Parent terms: is a glycerophospholipid metabolic process
Child terms with annotated genes: phosphatidylglycerol biosynthetic process (3); cardiolipin metabolic process (3)
